Organism: Mus musculus
Source: miEAA, miRTarBase mature

microRNAs (9):
- mmu-miR-15a-5p
- mmu-miR-15b-5p
- mmu-miR-16-5p
- mmu-miR-1907
- mmu-miR-195a-5p
- mmu-miR-3102-3p
- mmu-miR-322-5p
- mmu-miR-497a-5p
- mmu-miR-503-5p

microRNA set: Erlin2
